Organism: Drosophila melanogaster
Source: FlyBase phenotype annotations (phenotypic class, or the anatomical structure affected)
Aspect: phenotypic class
Further genes annotated only to more specific terms: 761

Genes whose perturbation gives this phenotype (102):
- Abi (Abelson interacting protein): Abi<Δ20> PMID:21900504
- Aos1 (Activator of SUMO 1): Aos1<c06048> PMID:22745316
- aralar1 (aralar1): Aralar<MI07552-TG4.0> PMID:38416643
- ash1 (absent, small, or homeotic discs 1): ash1<7F> PMID:31540973
- Atg101 (Autophagy-related 101): Atg101<6h> PMID:30760524
- Bcat (Branched chain amino acid transaminase): Bcat<Δ> PMID:39838082
- BckdhA (Branched chain keto acid dehydrogenase E1 subunit alpha): Bckdha<Δ> PMID:39838082
- BckdhB (Branched chain keto acid dehydrogenase E1 subunit beta): Bckdhb<Δ> PMID:39838082
- betaTub97EF (beta-Tubulin at 97EF): βTub97EF<MI06334> (heat sensitive) PMID:29084803; βTub97EF<MI06334> (cold sensitive) PMID:29084803
- Caf1-55 (Chromatin assembly factor 1, p55 subunit): Caf1-55<long> PMID:21490066
- cbt (cabut): cbt<D41> PMID:33558234
- CG1640 (uncharacterized protein): Alat<CR00025> PMID:38416643
- CG18135 (uncharacterized protein): CG18135<MZ4CM3> PMID:38957808
- CG8320 (uncharacterized protein): Tmem208<CR70040-KO-kG4> PMID:38381787
- cher (cheerio): cher<G1789S.STOP> PMID:36066120; cher<I1849T.STOP> PMID:36066120
- Chro (Chromator): Chro<17a> PMID:17540360; Chro<109c> PMID:17540360; Chro<60a> PMID:17540360
- cic (capicua): cic<7> PMID:35881788
- Cks85A (Cyclin-dependent kinase subunit 85A): Cks85A<ex15> PMID:21827746
- cn (cinnabar): cn<CR00701-TG4.0> PMID:38416643
- cocoon (cocoon): cocoon<KO> PMID:31187122
- Cp190 (Centrosomal protein 190kD): Cp190<Ubi-p63E.PB> (recessive) PMID:14996941
- crc (cryptocephal): crc<1> PMID:32938929; crc<MI02300-GFSTF.1> PMID:34919148
- Cyp6g2 (Cytochrome P450 6g2): Cyp6g2<KO> PMID:38741075
- Dbct (Dihydrolipoamide branched chain transacylase E2): Dbct<Δ> PMID:39838082
- disco (disconnected): disco<1> PMID:19756755; disco<1656> PMID:19756755
- Dld: Dld<Δ> (dominant) PMID:39838082
- E2f1 (E2F transcription factor 1): E2f1<bmut> PMID:29420631
- ecd (ecdysoneless): ecd<3D> (dominant) PMID:8293578
- eIF2D (eukaryotic translation initiation factor 2D): eIF2D<CR1> PMID:32938929
- Eip74EF (Ecdysone-induced protein 74EF): Eip74EF<neo24> PMID:18757938
- Eip93F (Ecdysone-induced protein 93F): Eip93F<6> (recessive) PMID:22308414; Eip93F<4> (recessive) PMID:22308414; Eip93F<5> (recessive) PMID:22308414
- elav (embryonic lethal abnormal vision): elav<C155> (dominant) PMID:21654081
- ema (endosomal maturation defective): ema<f07675> (recessive) PMID:20194640
- fh (frataxin): fh<200GAA> PMID:32744307
- foxo (forkhead box, sub-group O): foxo<Δ94> PMID:38165175
- G9a (G9a): G9a<32.13> PMID:38099968
- Gadd45 (Growth arrest and DNA damage-inducible 45): Gadd45<F17> PMID:33913484
- H (Hairless): H<attP> PMID:38790181
- hid (head involution defective): hid<05014> PMID:18757938
- His4r (Histone H4 replacement): His4r<Δ42> PMID:33649489
- Hpd (4-hydroxyphenylpyruvate dioxygenase): Hpd<KO2> (nutrition conditional) PMID:38165175
- ida (imaginal discs arrested): ida<PL17> (recessive) PMID:16749923
- ihog (interference hedgehog): ihog<DC1> (rescuable maternal effect) PMID:21044292
- Ilp8 (Insulin-like peptide 8): Ilp8<ag55> PMID:34099654; Ilp8<ag54> PMID:34099654; Ilp8<ag50> PMID:34099654; 1 more
- jhamt (juvenile hormone acid methyltransferase): jhamt<2> PMID:38741075
- l(3)ED220-1: l(3)ED220-1<2A3> (recessive); l(3)ED220-1<7A10> (recessive)
- l(3)LVC73: l(3)LVC73<LVC73> (recessive) PMID:16749923
- l(3)PL13: l(3)PL13<PL13> (recessive) PMID:16749923
- l(3)psg1 (lethal (3) persistent salivary gland 1): l(3)psg1<3908> (recessive) PMID:18757938; l(3)psg1<4584> (recessive) PMID:18757938; l(3)psg1<1305> (recessive) PMID:18757938
- l(3)psg2 (lethal (3) persistent salivary gland 2): l(3)psg2<2300> (recessive) PMID:18757938; l(3)psg2<15203> (recessive) PMID:18757938
- l(3)psg3: l(3)psg3<4672> (recessive) PMID:18757938; l(3)psg3<3469> (recessive) PMID:18757938
- l(3)psg6: l(3)psg6<10202> (recessive) PMID:18757938; l(3)psg6<14416> (recessive) PMID:18757938
- lace (lace): lace<k05305> PMID:29761896
- LamC (Lamin C): LamC<EX187> PMID:22982669; LamC<EX296> PMID:22982669; LamC<LC10> PMID:22982669; 1 more
- Lgr3 (Leucine-rich repeat-containing G protein-coupled receptor 3): Lgr3<ag1> PMID:34099654
- Lpin (Lipin): Lpin<RNAi.hs> (heat sensitive) PMID:26490996
- Mdh2 (Malate dehydrogenase 2): Mdh2<1> (recessive) PMID:18757938; Mdh2<2> (recessive) PMID:18757938; Mdh2<16677> (recessive) PMID:18757938
- MED24 (Mediator complex subunit 24): MED24<1> (recessive) PMID:18757938; MED24<5307> (recessive) PMID:18757938
- Met (Methoprene-tolerant): Met<27> PMID:16204218
- Miox (Myo-inositol oxygenase): Miox<f01770> PMID:36835596
- mthl5 (methuselah-like 5): mthl5<MB03076> PMID:33653875
- Nab2 (Nuclear polyadenosine RNA-binding 2): Nab2<ex3> PMID:32817074
- nej (nejire): nej<G0350> PMID:18757938; nej<G0112> PMID:18757938; nej<G0470> PMID:18757938
- Nemp (Nuclear envelope integral membrane protein): Nemp<RR1> PMID:32923640
- P5CS (Delta[1]-pyrroline-5-carboxylate synthase): P5cs<MI13272-TG4.0> PMID:38416643
- Pak (p21-activated kinase): Pak<3629> (recessive) PMID:18757938; Pak<5780> (recessive) PMID:18757938
- park (parkin): park<25> PMID:25963948; park<c00062> PMID:25963948
- Pex7 (Peroxin 7): Pex7<MI14471> PMID:30389805
- Pli (Pellino): Pli<1> (recessive) PMID:20117206
- PolG1 (DNA polymerase gamma subunit 1): PolG1<D263A> PMID:26554610
- PpV (Protein phosphatase V): PpV<X9> PMID:31484673
- Pxn (Peroxidasin): Pxn<11> (recessive) PMID:38000777
- pygo (pygopus): pygo<F773W> PMID:38892188
- Rab32 (Rab32): Rab32<ltd-1> PMID:33666175
- Rala (Ras-like protein A): Rala<G0501> PMID:18757938
- Rcd4 (Reduction in Cnn dots 4): Rcd4<2> (recessive) PMID:32543652
- Sam-S (S-adenosylmethionine Synthetase): Sams<MI08698-TG4.1> PMID:38416643
- Sap-r (Saposin-related): Sap-r<2.2> (recessive) PMID:28389479
- scrib (scribble): scrib<673> (somatic clone) PMID:21399659
- sfl (sulfateless): sfl<KI.mNdst2> PMID:38616954
- shep (alan shepard): shep<BG00836> PMID:24931409
- Shmt (Serine hydroxymethyl transferase): Shmt<m3-5> (male) PMID:36896963
- Skp2 (S-phase kinase-associated protein 2): Skp2<ex9> PMID:21827746
- slgA (sluggish A): slgA<MI06463-TG4.0> PMID:38416643
- snRNA:U1:82Eb (small nuclear RNA U1 at 82Eb): snRNA:U1:82Eb<Δ> PMID:37917726
- Sod1 (Superoxide dismutase 1): Sod1<X-39> PMID:10381207
- sti (sticky): sti<CMV111> (recessive) PMID:16749923; sti<IV61> (recessive) PMID:16749923
- Su(var)3-9 (Suppressor of variegation 3-9): Su(var)3-9<6> PMID:38099968
- Svip (small VCP interacting protein): Svip<KO> PMID:33479240
- timeout (timeout): timeout<f05903> (recessive) PMID:20153199; timeout<c06976> (recessive) PMID:20153199; timeout<f00297> (recessive) PMID:20153199; 1 more
- toy (twin of eyeless): toy<hdl> (recessive, heat sensitive) PMID:11861484
- TP53INP (Tumor protein p53 inducible nuclear protein): TP53INP<KO> PMID:20888228
- Treh (Trehalase): Treh<MI05512> PMID:32679096
- Trf2 (TATA box binding protein-related factor 2): Trf2<G0425> PMID:18757938; Trf2<G0295> PMID:18757938; Trf2<G0071> PMID:18757938; 1 more
- tRNA:Ser-TGA-1-1 (transfer RNA:Serine-TGA 1-1): tRNA:Ser-TGA-1-1<UGG.G26A> PMID:35143655
- trol (terribly reduced optic lobes): trol<JO271.49> PMID:36343860
- Uba2 (Ubiquitin-like activating enzyme 2): Uba2<C3> (recessive) PMID:22745316; Uba2<N2> (recessive) PMID:22745316
- Upf2 (Upf2): Upf2<14J> (male) PMID:24429422
- vih (vihar): vih<1> (recessive) PMID:15458643
- wde (windei): wde<d06198> (recessive) PMID:19750210; wde<TD63> (recessive) PMID:19750210; wde<EY00884> (recessive) PMID:19750210
- Zn72D (Zinc-finger protein at 72D): Zn72D<5B1> (recessive); Zn72D<1A14> (recessive)
- ZnT63C (Zinc transporter 63C): ZnT63C<2> PMID:33012507

Phenotype: some die during P-stage
A phenotype of a population that is the death of a significant proportion of animals in that population during the P-stage.
Identifier: FBcv:0002020
Parent terms: is a increased mortality during development
Child terms with annotated genes: majority die during P-stage (103); some die during pharate adult stage (226); some die during pupal stage (579); some die during prepupal stage (38)
